# arginine metabolic process

Organism: Escherichia coli K-12
Source: Gene Ontology annotations
Aspect: biological process
Evidence codes: IBA biological aspect of ancestor; IEA electronic annotation

The chemical reactions and pathways involving arginine, 2-amino-5-(carbamimidamido)pentanoic acid.

Genes annotated directly (1):
- patA (putrescine aminotransferase): involved in, IBA

Genes annotated directly: involved in, IEA (7):
AllK argD argR astB astC yahI yqeA

Further genes annotated to more specific terms (18):
argG astA argI adiA argF argB argE argC carB astE ygeY argA argH carA astD ygeW speA sad

Identifier: GO:0006525
Synonyms: arginine metabolism
Parent terms: is a amino acid metabolic process; is a carboxylic acid metabolic process
Child terms with annotated genes: L-arginine biosynthetic process (15); L-arginine catabolic process (8)
